supraoptic tract
Danio rerio, FishEnrichr library Phenotype GeneRIF Predicted zscore

Set type: genes predicted for the term from their co-expression with genes already linked to it

Genes (27):
actn3a, atp1a2a, cav1, cavin1b, col11a2, col1a1b, col1a2, col4a5, col4a6, dpysl3, fgfr2, irx4a, itga6b, ldb2a, lgr4, lrp5, lum, myhz2, mylpfa, ngs, notum2, shox, slc6a5, smyd1a, smyhc1,
tnni2a.4, twist3
